Organism: Mus musculus
Source: SMPDB, Enrichment Map gene sets
Note: members projected from human orthologs

Genes (22):
Erbb2, Pik3r1, Egfr, Pik3c3, Pik3cd, Pik3r4, Inpp5d, Plcb1, Cdipt, Inpp4b, Inpp5e, Pik3c2a, Ambra1, Pten, Becn1, Fig4, Pip4k2a, Vac14, Pi4ka, Synj1, Pikfyve, Pip5k1a

Pathway: Phosphatidylinositol Phosphate Metabolism
Identifier: SMP0000463
